detection of visible light
Macaca mulatta, Gene Ontology annotations

The series of events in which a visible light stimulus is received by a cell and converted into a molecular signal. A visible light stimulus is electromagnetic radiation that can be perceived visually by an organism; for organisms lacking a visual system, this can be defined as light with a wavelength within the range 380 to 780 nm.

Identifier: GO:0009584
Parent terms: is a detection of light stimulus
Child terms with annotated genes: phototransduction, visible light (8)
Aspect: biological process
Evidence codes: IEA electronic annotation

Genes annotated directly: involved in, IEA (7):
OPN1SW, OPN3, OPN4, OPN5, RGR, RHO, RRH

Further genes annotated to more specific terms (8):
- GNAT1 (G protein subunit alpha transducin 1)
- GNAT2 (G protein subunit alpha transducin 2)
- OPN1MW (opsin 1, medium wave sensitive)
- PDE6C (phosphodiesterase 6C)
- GNA11 (G protein subunit alpha 11)
- OPN1LW (opsin 1, long wave sensitive)
- CHRM1 (cholinergic receptor muscarinic 1)
- GNAT3 (G protein subunit alpha transducin 3)
